cellular response to calcium ion
Caenorhabditis elegans, Gene Ontology annotations

Any process that results in a change in state or activity of a cell (in terms of movement, secretion, enzyme production, gene expression, etc.) as a result of a calcium ion stimulus.

Identifier: GO:0071277
Synonyms: cellular response to Ca2+ ion
Parent terms: is a response to calcium ion; is a cellular response to metal ion
Aspect: biological process
Evidence codes: IBA biological aspect of ancestor; IMP mutant phenotype

Genes annotated directly (1):
- clp-1 (Calpain clp-1): involved in, IMP PMID:22479198

Genes annotated directly: involved in, IBA (5):
cpna-5, nra-1, gem-4, cpna-3, cpna-4
